# Pierre Robin's sequence

Organism: Homo sapiens
Source: Enrichr library Rare Diseases GeneRIF Gene Lists
Set type: genes associated with a disease
Resource: https://www.ncbi.nlm.nih.gov/gene/about-generif

Genes (25):
- TGDS (TDP-glucose 4,6-dehydratase)
- KCNJ2 (potassium inwardly rectifying channel subfamily J member 2)
- IRF6 (interferon regulatory factor 6)
- KCNJ16 (potassium inwardly rectifying channel subfamily J member 16)
- PLCB4 (phospholipase C beta 4)
- COL2A1 (collagen type II alpha 1 chain)
- FOXC2 (forkhead box C2)
- IKBKG (inhibitor of nuclear factor kappa B kinase regulatory subunit gamma)
- BMPR1B (bone morphogenetic protein receptor type 1B)
- SON (SON DNA and RNA binding protein)
- ESCO2 (establishment of sister chromatid cohesion N-acetyltransferase 2)
- RBM10 (RNA binding motif protein 10)
- STAC3 (SH3 and cysteine rich domain 3)
- SNRPB (small nuclear ribonucleoprotein polypeptides B and B1)
- COL11A2 (collagen type XI alpha 2 chain)
- COL11A1 (collagen type XI alpha 1 chain)
- BPNT2 (3'(2'), 5'-bisphosphate nucleotidase 2)
- KIF15 (kinesin family member 15)
- EIF4A3 (eukaryotic translation initiation factor 4A3)
- SLC26A2 (solute carrier family 26 member 2)
- FLNA (filamin A)
- SOX9 (SRY-box transcription factor 9)
- MED13L (mediator complex subunit 13L)
- DDX3X (DEAD-box helicase 3 X-linked)
- SATB2 (SATB homeobox 2)
